GO term: establishment of meiotic spindle localization
Species: Caenorhabditis elegans
Database: Gene Ontology annotations
Description: The cell cycle process in which the directed movement of the meiotic spindle to a specific location in the cell occurs.
Identifier: GO:0051295
Synonyms: establishment of meiotic spindle localisation; meiotic spindle positioning; spindle positioning involved in meiotic cell cycle
Parent terms: is a establishment of spindle localization; is a meiotic cell cycle process
Child terms with annotated genes: establishment of meiotic spindle orientation (5)
Aspect: biological process
Evidence codes: IBA biological aspect of ancestor; IGI genetic interaction; IMP mutant phenotype

Genes annotated directly (6):
- unc-116 (Kinesin heavy chain): involved in, IMP PMID:15883196
- klc-1 (Kinesin light chain): involved in, IGI with klc-2 PMID:15883196; IMP PMID:15883196
- klc-2 (Kinesin light chain): involved in, IGI with klc-1 PMID:15883196; IMP PMID:15883196
- apc-1 (Anaphase-promoting complex subunit 1): involved in, IGI with klc-1, klc-2 PMID:15883196
- aspm-1 (Calponin-homology (CH) domain-containing protein): involved in, IBA
- kca-1 (Kinesin Cargo Adaptor): involved in, IMP PMID:15883196

Further genes annotated to more specific terms (3):
cmd-1, dhc-1, lin-5
